# Charcot-Marie-Tooth disease dominant intermediate A

Organism: Caenorhabditis elegans
Source: Alliance of Genome Resources disease annotations
Evidence codes: IEA electronic annotation

A Charcot-Marie-Tooth disease intermediate type that has material basis in variation in the region 10q24.1-q25.1.

Associated genes (1):
- gbf-1 (Golgi-specific brefeldin A-resistance guanine nucleotide exchange factor 1 homolog): implicated via orthology, IEA based on GBF1 (Hsa)

Identifier: DOID:0110202
Synonyms: autosomal dominant intermediate Charcot-Marie-Tooth disease type A; axonal Charcot-Marie-Tooth disease, type 2GG; Charcot-Marie-Tooth neuropathy, dominant intermediate A; Charcot-Marie-Tooth neuropathy, type 2GG; CMT2GG; CMTDIA
Parent terms: is a Charcot-Marie-Tooth disease intermediate type; is a autosomal dominant disease
